Gene list: HCFC1 (part 4 of 4)
Species: Homo sapiens
Database: Harmonizome dataset ENCODE Transcription Factor Targets
Description: host cell factor C1. This gene is a member of the host cell factor family and encodes a protein with five Kelch repeats, a fibronectin-like motif, and six HCF repeats, each of which contains a highly specific cleavage signal. This nuclear coactivator is proteolytically cleaved at one of the six possible sites, resulting in the creation of an N-terminal chain and the corresponding C-terminal chain. The final form of this protein consists of noncovalently bound N- and C-terminal chains. The protein is involved in control of the cell cycle and transcriptional regulation during herpes simplex virus infection. Alternatively spliced variants which encode different protein isoforms have been described; however, not all variants have been fully characterized. [provided by RefSeq, Jul 2008] (NCBI Entrez Gene Database, 3054)
Link: http://www.ncbi.nlm.nih.gov/gene/3054
Set type: transcription factor
Association: target gene-transcription factor associations by binding of transcription factor near transcription start site of gene
Measurement: transcription factor DNA-binding by ChIP-seq

Genes, continued:
PLLP, PLOD1, PLOD2, PLOD3, PLP2, PLPBP, PLPP1, PLPP2, PLPP3, PLPP5, PLPP6, PLPP7, PLPPR2, PLPPR3, PLRG1, PLS1, PLS3, PLSCR1, PLSCR2, PLSCR3, PLSCR4, PLTP, PLXDC1, PLXNA1, PLXNA2,
PLXNA3, PLXNB1, PLXNB2, PLXNB3, PLXND1, PM20D2, PMAIP1, PMEL, PMEPA1, PMF1, PMF1-BGLAP, PML, PMM1, PMM2, PMPCA, PMPCB, PMS1, PMS2, PMS2P1, PMS2P3, PMS2P4, PMS2P5, PMVK, PNCK, PNISR,
PNKD, PNKP, PNMA1, PNMA2, PNMA8A, PNMT, PNN, PNO1, PNP, PNPLA2, PNPLA3, PNPLA4, PNPLA6, PNPLA7, PNPLA8, PNPO, PNPT1, PNRC1, PNRC2, POC1A, POC1B, POC1B-GALNT4, POC5, PODNL1, PODXL2,
POFUT1, POFUT2, POFUT3, POFUT4, POGK, POGLUT1, POGLUT2, POGLUT3, POGZ, POLA1, POLA2, POLB, POLD1, POLD2, POLD3, POLD4, POLDIP2, POLDIP3, POLE, POLE2, POLE3, POLE4, POLG, POLG2, POLH,
POLI, POLK, POLL, POLM, POLN, POLQ, POLR1A, POLR1B, POLR1C, POLR1D, POLR1E, POLR1G, POLR2A, POLR2B, POLR2C, POLR2D, POLR2E, POLR2F, POLR2G, POLR2H, POLR2I, POLR2J, POLR2J2, POLR2J3, POLR2J4,
POLR2K, POLR2L, POLR2M, POLR3A, POLR3B, POLR3C, POLR3D, POLR3E, POLR3F, POLR3G, POLR3GL, POLR3H, POLR3K, POLRMT, POM121, POM121C, POMGNT1, POMGNT2, POMK, POMP, POMT1, POMT2, POMZP3, PON2, PON3,
POP1, POP4, POP5, POP7, POR, PORCN, POT1, POU2F1, POU2F2, POU2F3, POU3F2, POU4F1, POU6F1, PPA1, PPA2, PPAN, PPAN-P2RY11, PPARA, PPARD, PPARGC1B, PPAT, PPBPP2, PPCDC, PPCS, PPDPF,
PPFIA1, PPFIA3, PPFIBP1, PPFIBP2, PPHLN1, PPIA, PPIB, PPIC, PPID, PPIE, PPIEL, PPIF, PPIG, PPIH, PPIL1, PPIL2, PPIL3, PPIL4, PPIL6, PPIP5K2, PPM1A, PPM1B, PPM1D, PPM1E, PPM1F,
PPM1G, PPM1H, PPM1J, PPM1K, PPM1L, PPM1M, PPM1N, PPME1, PPOX, PPP1CA, PPP1CB, PPP1CC, PPP1R10, PPP1R11, PPP1R12A, PPP1R12B, PPP1R12C, PPP1R13B, PPP1R13L, PPP1R14A, PPP1R14B, PPP1R14C, PPP1R15A, PPP1R15B, PPP1R16A,
PPP1R16B, PPP1R18, PPP1R1B, PPP1R2, PPP1R21, PPP1R26, PPP1R27, PPP1R35, PPP1R37, PPP1R3B, PPP1R3D, PPP1R3E, PPP1R3F, PPP1R3G, PPP1R42, PPP1R7, PPP1R8, PPP1R9A, PPP1R9B, PPP2CA, PPP2CB, PPP2R1A, PPP2R1B, PPP2R2A, PPP2R2D,
PPP2R3A, PPP2R3B, PPP2R3C, PPP2R5A, PPP2R5B, PPP2R5C, PPP2R5D, PPP2R5E, PPP3CA, PPP3CA-DT, PPP3CB, PPP3CC, PPP3R1, PPP4C, PPP4R1, PPP4R1L, PPP4R2, PPP4R3A, PPP4R3B, PPP4R4, PPP5C, PPP6C, PPP6R1, PPP6R2, PPP6R3,
PPRC1, PPT1, PPT2, PPTC7, PPWD1, PQBP1, PRAC2, PRADC1, PRAF2, PRAG1, PRAME, PRAMEF8, PRC1, PRCC, PRCD, PRCP, PRDM1, PRDM10, PRDM10-DT, PRDM11, PRDM15, PRDM2, PRDM4, PRDM6, PRDM7,
PRDM9, PRDX1, PRDX2, PRDX3, PRDX4, PRDX5, PRDX6, PREB, PRECSIT, PRELID1, PRELID2, PRELID3A, PRELID3B, PREP, PREPL, PREX1, PRF1, PRG3, PRH1-PRR4, PRICKLE1, PRICKLE3, PRICKLE4, PRIM1, PRIM2, PRIMA1,
PRIMPOL, PRKAA1, PRKAA2, PRKAB1, PRKAB2, PRKACA, PRKACB, PRKAG1, PRKAG2, PRKAR1A, PRKAR1B, PRKAR2A, PRKAR2B, PRKCA, PRKCB, PRKCD, PRKCE, PRKCG, PRKCH, PRKCI, PRKCQ, PRKCSH, PRKCZ, PRKD1, PRKD2,
PRKD3, PRKDC, PRKN, PRKRA, PRKRIP1, PRKX, PRMT1, PRMT2, PRMT2IP, PRMT3, PRMT5, PRMT6, PRMT7, PRMT8, PRMT9, PRND, PRNP, PROCA1, PROCR, PRODH, PROKR1, PRORP, PRORSD1P, PROS1, PROSER1,
PROSER2, PROSER3, PRP4K, PRPF18, PRPF19, PRPF3, PRPF31, PRPF38A, PRPF38B, PRPF39, PRPF4, PRPF40A, PRPF40B, PRPF6, PRPF8, PRPH, PRPS1, PRPS2, PRPSAP1, PRPSAP2, PRR11, PRR12, PRR13, PRR14, PRR14L,
PRR16, PRR19, PRR23A, PRR29, PRR3, PRR5, PRR7, PRRC1, PRRC2A, PRRC2C, PRRG1, PRRG2, PRRG3, PRRG4, PRRT1, PRRT2, PRRT3, PRRT4, PRSS12, PRSS21, PRSS27, PRSS30P, PRSS48, PRSS50, PRTFDC1,
PRTG, PRUNE1, PRXL2A, PRXL2B, PRXL2C, PSAP, PSAT1, PSCA, PSD, PSD4, PSEN1, PSEN2, PSENEN, PSIP1, PSKH1, PSMA1, PSMA2, PSMA3, PSMA3-AS1, PSMA4, PSMA5, PSMA6, PSMA7, PSMB1, PSMB10,
PSMB2, PSMB3, PSMB4, PSMB5, PSMB6, PSMB7, PSMB8, PSMB9, PSMC1, PSMC2, PSMC3, PSMC3IP, PSMC4, PSMC5, PSMC6, PSMD1, PSMD10, PSMD11, PSMD12, PSMD13, PSMD14, PSMD2, PSMD3, PSMD4, PSMD5,
PSMD6, PSMD7, PSMD8, PSMD9, PSME1, PSME2, PSME3, PSME3IP1, PSME4, PSMF1, PSMG1, PSMG2, PSMG3, PSMG4, PSORS1C2, PSPC1, PSPH, PSRC1, PSTK, PSTPIP2, PTAR1, PTBP1, PTBP2, PTBP3, PTCD1,
PTCD2, PTCD3, PTCH1, PTDSS1, PTDSS2, PTEN, PTENP1, PTER, PTGDR2, PTGDS, PTGER1, PTGER3, PTGER4, PTGES2, PTGES3, PTGES3L, PTGFRN, PTGR1, PTGR2, PTGS1, PTH2, PTHLH, PTK2, PTK2B, PTK6,
PTMA, PTMS, PTOV1, PTP4A1, PTP4A2, PTPA, PTPDC1, PTPMT1, PTPN1, PTPN11, PTPN12, PTPN13, PTPN14, PTPN18, PTPN2, PTPN21, PTPN23, PTPN3, PTPN4, PTPN6, PTPN7, PTPN9, PTPRA, PTPRCAP, PTPRE,
PTPRG, PTPRJ, PTPRK, PTPRM, PTPRN, PTPRN2, PTPRS, PTPRU, PTPRVP, PTRH1, PTRH2, PTRHD1, PTS, PTTG1, PTTG1IP, PUDP, PUF60, PUM1, PUM2, PUM3, PURA, PURB, PURG, PUS1, PUS10,
PUS3, PUS7, PUS7L, PUSL1, PVR, PVT1, PWP1, PWP2, PWWP2A, PWWP2B, PXK, PXMP2, PXMP4, PXN, PXT1, PXYLP1, PYCARD, PYCR1, PYCR2, PYCR3, PYDC1, PYGB, PYGL, PYGM, PYGO1,
PYGO2, PYROXD1, PYROXD2, PYURF, QARS, QDPR, QKI, QNG1, QPCT, QPCTL, QPRT, QRFP, QRICH1, QRSL1, QSER1, QSOX1, QSOX2, QTGAL, QTMAN, QTRT1, QTRT2, R3HCC1, R3HCC1L, R3HDM1, R3HDM4,
RAB10, RAB11A, RAB11B, RAB11FIP1, RAB11FIP2, RAB11FIP3, RAB11FIP4, RAB11FIP5, RAB12, RAB13, RAB14, RAB15, RAB18, RAB19, RAB1A, RAB1B, RAB20, RAB21, RAB22A, RAB23, RAB24, RAB26, RAB27A, RAB28, RAB29,
RAB2A, RAB2B, RAB30, RAB31, RAB32, RAB33A, RAB33B, RAB34, RAB35, RAB36, RAB37, RAB39A, RAB3A, RAB3B, RAB3C, RAB3D, RAB3GAP1, RAB3GAP2, RAB3IL1, RAB3IP, RAB40B, RAB40C, RAB42, RAB43, RAB4A,
RAB4B, RAB4B-EGLN2, RAB5A, RAB5B, RAB5C, RAB5IF, RAB6A, RAB6B, RAB7A, RAB8A, RAB8B, RAB9A, RABAC1, RABEP1, RABEP2, RABEPK, RABGAP1, RABGAP1L, RABGEF1, RABGGTA, RABGGTB, RABIF, RABL2A, RABL2B, RABL3,
RABL6, RAC1, RAC2, RAC3, RACGAP1, RACK1, RAD1, RAD17, RAD18, RAD21, RAD21-AS1, RAD21L1, RAD23A, RAD23B, RAD50, RAD51, RAD51AP1, RAD51AP2, RAD51B, RAD51C, RAD51D, RAD51L3-RFFL, RAD52, RAD54B, RAD54L,
RAD54L2, RAD9A, RAD9B, RADIL, RAE1, RAET1G, RAET1K, RAF1, RAI1, RAI14, RALA, RALB, RALBP1, RALGAPA1, RALGAPA2, RALGAPB, RALGDS, RALGPS1, RALGPS2, RALY, RAMAC, RAN, RANBP1, RANBP10, RANBP17,
RANBP2, RANBP3, RANBP6, RANBP9, RANGAP1, RANGRF, RAP1A, RAP1B, RAP1GAP, RAP1GDS1, RAP2A, RAP2B, RAP2C, RAPGEF1, RAPGEF3, RAPGEF6, RAPH1, RARA, RARB, RARS1, RARS2, RASA1, RASA2, RASA3, RASAL1,
RASAL2, RASAL3, RASD1, RASGEF1B, RASGEF1C, RASGRP1, RASGRP2, RASGRP4, RASIP1, RASL10B, RASL11A, RASL11B, RASSF1, RASSF2, RASSF3, RASSF4, RASSF5, RASSF6, RASSF7, RASSF8, RAVER1, RAVER2, RB1, RB1CC1, RBAK,
RBAK-RBAKDN, RBBP4, RBBP5, RBBP6, RBBP7, RBBP8, RBBP9, RBCK1, RBFA, RBFOX2, RBIS, RBKS, RBL1, RBL2, RBM10, RBM11, RBM12, RBM12B, RBM12B-AS1, RBM14, RBM14-RBM4, RBM15, RBM15B, RBM17, RBM18,
RBM19, RBM20, RBM22, RBM23, RBM25, RBM26, RBM26-AS1, RBM27, RBM28, RBM3, RBM33, RBM34, RBM38, RBM39, RBM4, RBM41, RBM42, RBM43, RBM45, RBM47, RBM48, RBM4B, RBM5, RBM6, RBM7,
RBM8A, RBMS1, RBMX, RBMX2, RBMXL1, RBP5, RBPJ, RBPJL, RBPMS, RBSN, RBX1, RC3H1, RC3H2, RCAN1, RCAN3, RCAN3AS, RCBTB1, RCBTB2, RCC1, RCC2, RCCD1, RCE1, RCHY1, RCL1, RCN2,
RCN3, RCOR1, RCOR2, RCOR3, RCSD1, RCVRN, RDH10, RDH11, RDH12, RDH13, RDH14, RDM1, RDX, REC114, RECK, RECQL, RECQL4, RECQL5, REDIC1, REEP1, REEP2, REEP3, REEP4, REEP5, REEP6,
REL, RELA, RELB, RELCH, RELL1, RELL2, RELN, RELT, RENBP, REPIN1, REPS1, RER1, RERE, RESF1, REST, RET, RETREG2, RETREG3, RETSAT, REV1, REV3L, REX1BD, REXO1, REXO2, REXO4,
RFC1, RFC2, RFC3, RFC4, RFC5, RFESD, RFFL, RFK, RFNG, RFPL4B, RFT1, RFTN1, RFWD3, RFX1, RFX2, RFX3, RFX5, RFX7, RFXANK, RFXAP, RGCC, RGL1, RGL2, RGMA, RGMB,
RGP1, RGS10, RGS14, RGS16, RGS19, RGS2, RGS22, RGS5, RGS9, RGS9BP, RHAG, RHBDD1, RHBDD2, RHBDD3, RHBDF1, RHBDF2, RHBDL1, RHBDL3, RHCG, RHEB, RHEBL1, RHNO1, RHOA, RHOB, RHOBTB1,
RHOBTB2, RHOBTB3, RHOC, RHOD, RHOF, RHOG, RHOH, RHOQ, RHOT1, RHOT2, RHOV, RHPN1, RHPN1-AS1, RHPN2, RIBC1, RIC1, RIC8A, RIC8B, RICTOR, RIDA, RIF1, RIGI, RILP, RILPL1, RILPL2,
RIMBP3, RIMKLA, RIMKLB, RIMOC1, RIMS2, RIMS3, RIN1, RIN3, RING1, RINL, RINT1, RIOK1, RIOK2, RIOK3, RIOX1, RIOX2, RIPK1, RIPK2, RIPK3, RIPOR1, RIPOR3, RIPPLY3, RIT1, RITA1, RLF,
RLIG1, RLIM, RMC1, RMDN1, RMDN2, RMDN3, RMI1, RMI2, RMND1, RMND5A, RMND5B, RMP64, RMRP, RNASE1, RNASE4, RNASEH1, RNASEH2A, RNASEH2B, RNASEH2C, RNASEK, RNASEK-C17orf49, RNASEL, RNASET2, RND1, RND2,
RND3, RNF10, RNF103, RNF103-CHMP3, RNF11, RNF111, RNF113A, RNF114, RNF115, RNF121, RNF122, RNF123, RNF125, RNF126, RNF13, RNF130, RNF135, RNF138, RNF139, RNF14, RNF141, RNF144A, RNF145, RNF146, RNF149,
RNF151, RNF152, RNF157, RNF166, RNF167, RNF168, RNF169, RNF17, RNF170, RNF180, RNF181, RNF182, RNF185, RNF187, RNF19A, RNF19B, RNF2, RNF20, RNF207, RNF208, RNF213, RNF214, RNF215, RNF216, RNF216P1,
RNF217, RNF217-AS1, RNF220, RNF224, RNF24, RNF25, RNF26, RNF31, RNF32, RNF32-DT, RNF34, RNF38, RNF39, RNF4, RNF40, RNF41, RNF43, RNF44, RNF5, RNF5P1, RNF6, RNF7, RNF8, RNFT1, RNFT2,
RNGTT, RNH1, RNLS, RNMT, RNPC3, RNPEP, RNPEPL1, RNPS1, RNU11, RNU12, RNU4ATAC, RNU6ATAC, ROBO1, ROBO2, ROBO3, ROCK1, ROCK2, ROGDI, ROM1, ROMO1, ROPN1L, ROR1, ROR2, RORA, RORC,
RP1L1, RP2, RP9, RP9P, RPA1, RPA2, RPA3, RPAIN, RPAP1, RPAP2, RPAP3, RPE, RPF1, RPF2, RPGR, RPGRIP1L, RPH3A, RPIA, RPL10, RPL10A, RPL11, RPL12, RPL13, RPL13A, RPL13AP5,
RPL14, RPL15, RPL17, RPL17-C18orf32, RPL18, RPL18A, RPL19, RPL21, RPL21P28, RPL22, RPL22L1, RPL23, RPL23A, RPL23AP53, RPL23AP7, RPL24, RPL26, RPL26L1, RPL27, RPL27A, RPL28, RPL29, RPL3, RPL30, RPL31,
RPL32, RPL32P3, RPL34, RPL35, RPL35A, RPL36, RPL36A, RPL36A-HNRNPH2, RPL36AL, RPL37, RPL37A, RPL38, RPL39, RPL39L, RPL4, RPL41, RPL5, RPL6, RPL7, RPL7A, RPL7L1, RPL8, RPL9, RPLP0, RPLP1,
RPLP2, RPN1, RPN2, RPP14, RPP21, RPP25, RPP25L, RPP30, RPP38, RPP38-DT, RPP40, RPPH1, RPRD1A, RPRD1B, RPRD2, RPRML, RPS10, RPS10-NUDT3, RPS11, RPS12, RPS13, RPS14, RPS15, RPS15A, RPS16,
RPS17, RPS18, RPS19, RPS19BP1, RPS2, RPS20, RPS21, RPS23, RPS24, RPS25, RPS26, RPS27, RPS27A, RPS27L, RPS28, RPS29, RPS2P32, RPS3, RPS3A, RPS4X, RPS5, RPS6, RPS6KA1, RPS6KA2, RPS6KA3,
RPS6KA4, RPS6KA5, RPS6KB1, RPS6KB2, RPS6KC1, RPS6KL1, RPS7, RPS8, RPS9, RPSA, RPSA2, RPTOR, RPUSD1, RPUSD2, RPUSD3, RPUSD4, RRAD, RRAGA, RRAGB, RRAGC, RRAS, RRAS2, RRBP1, RREB1, RRM1,
RRM2, RRM2B, RRN3, RRN3P3, RRP1, RRP12, RRP15, RRP1B, RRP36, RRP7A, RRP7BP, RRP8, RRP9, RRS1, RSAD1, RSBN1, RSBN1L, RSF1, RSL1D1, RSL24D1, RSPH1, RSPH14, RSPH3, RSPH4A, RSPH6A,
RSPH9, RSPRY1, RSRC1, RSRC2, RSRP1, RSU1, RTBDN, RTCA, RTCB, RTEL1, RTEL1-TNFRSF6B, RTF1, RTF2, RTKN, RTKN2, RTL10, RTL6, RTL8A, RTL8C, RTN2, RTN3, RTN4, RTN4IP1, RTN4R, RTN4RL1,
RTN4RL2, RTRAF, RTTN, RUBCN, RUFY1, RUFY2, RUFY3, RUMY1, RUMY2, RUMY4, RUNDC1, RUNDC3A, RUNDC3B, RUNX1, RUNX1T1, RUNX2, RUNX3, RUSC1-AS1, RUSC2, RUSF1, RUVBL1, RUVBL2, RWDD1, RWDD2A, RWDD2B,
RWDD3, RWDD4, RXRA, RXRB, RYBP, RYK, RYR1, RYR2, S100A1, S100A11, S100A13, S100A14, S100A2, S100A4, S100P, S100PBP, S100Z, S1PR2, SAAL1, SAC3D1, SACK1A, SACK1D, SACK1G, SACK1H, SACM1L,
SAE1, SAFB, SAFB2, SAGE1, SALL4, SAMD1, SAMD10, SAMD11, SAMD12, SAMD12-AS1, SAMD13, SAMD14, SAMD15, SAMD4A, SAMD4B, SAMD5, SAMD8, SAMD9L, SAMHD1, SAMM50, SAMSN1, SAMTOR, SANBR, SAP130, SAP18,
SAP30, SAP30BP, SAP30L, SAPCD2, SAR1A, SAR1B, SARAF, SARM1, SARNP, SARS1, SARS2, SART1, SART3, SASH3, SASS6, SAT1, SAT2, SATB2, SATL1, SAV1, SAXO2, SAXO4, SAXO6, SAYSD1, SBDS,
SBDSP1, SBF1, SBF2, SBK1, SBK3, SBNO1, SBNO2, SC5D, SCAF1, SCAF11, SCAF4, SCAF8, SCAI, SCAMP1, SCAMP2, SCAMP3, SCAMP4, SCAMP5, SCAND1, SCAND2P, SCAP, SCAPER, SCARA5, SCARB1, SCARB2,
SCARNA13, SCARNA16, SCARNA17, SCARNA2, SCCPDH, SCD, SCD5, SCFD1, SCFD2, SCG2, SCG3, SCG5, SCGB1C1, SCGN, SCLT1, SCLY, SCMH1, SCML1, SCML2, SCN1B, SCN2A, SCN3B, SCN5A, SCN8A, SCN9A,
SCNM1, SCNN1G, SCO1, SCO2, SCP2, SCPEP1, SCRIB, SCRN2, SCRN3, SCRT1, SCRT2, SCT, SCUBE3, SCYL1, SCYL2, SCYL3, SDAD1, SDC1, SDC3, SDC4, SDCBP, SDCCAG8, SDE2, SDF2, SDF2L1,
SDF4, SDHA, SDHAF1, SDHAF2, SDHAF3, SDHAF4, SDHAP1, SDHAP2, SDHAP3, SDHB, SDHC, SDHD, SDK1, SDR39U1, SDR42E1, SDS, SDSL, SEC11A, SEC11C, SEC13, SEC14L1, SEC14L4, SEC14L5, SEC16A, SEC16B,
SEC22A, SEC22B, SEC22C, SEC23A, SEC23B, SEC23IP, SEC24A, SEC24B, SEC24B-AS1, SEC24C, SEC24D, SEC31A, SEC61A1, SEC61A2, SEC61B, SEC61G, SEC62, SEC63, SECISBP2, SECISBP2L, SECTM1, SEH1L, SEL1L, SEL1L3, SELENBP1,
SELENOF, SELENOH, SELENOI, SELENOK, SELENOM, SELENON, SELENOO, SELENOP, SELENOT, SELENOV, SELENOW, SELPLG, SEM1, SEMA3F, SEMA3G, SEMA4B, SEMA4C, SEMA4D, SEMA5B, SEMA6A, SEMA6B, SEMA6C, SEMA7A, SENP1, SENP2,
SENP3, SENP3-EIF4A1, SENP5, SENP6, SENP7, SENP8, SEPHS1, SEPHS2, SEPSECS, SEPT5-GP1BB, SEPTIN1, SEPTIN10, SEPTIN11, SEPTIN2, SEPTIN5, SEPTIN6, SEPTIN7, SEPTIN7P2, SEPTIN7P9, SEPTIN8, SEPTIN9, SERAC1, SERBP1, SERF1A, SERF2,
SERF2-C15ORF63, SERGEF, SERHL, SERHL2, SERINC1, SERINC3, SERINC4, SERINC5, SERP1, SERPINB1, SERPINB6, SERPINB8, SERPINB9, SERPINE1, SERPINF1, SERPING1, SERPINH1, SERPINI1, SERTAD1, SERTAD2, SERTAD3, SESN1, SESN2, SESN3, SESTD1,
SET, SETBP1, SETD1A, SETD1B, SETD2, SETD3, SETD4, SETD5, SETD6, SETD7, SETD9, SETDB1, SETDB2, SETMAR, SETX, SEZ6, SEZ6L2, SF1, SF3A1, SF3A2, SF3A3, SF3B1, SF3B2, SF3B3, SF3B4,
SF3B5, SF3B6, SFI1, SFMBT1, SFMBT2, SFN, SFPQ, SFR1, SFSWAP, SFT2D1, SFT2D2, SFT2D3, SFTPA1, SFTPA2, SFXN1, SFXN2, SFXN3, SFXN4, SFXN5, SGCE, SGF29, SGK3, SGMS1, SGMS2, SGO1,
SGO2, SGPL1, SGPP1, SGSH, SGSM1, SGSM2, SGSM3, SGTA, SGTB, SH2B1, SH2B2, SH2B3, SH2D2A, SH2D3A, SH2D4B, SH2D5, SH3BGR, SH3BGRL, SH3BGRL2, SH3BGRL3, SH3BP1, SH3BP2, SH3BP4, SH3BP5, SH3BP5L,
SH3GL1, SH3GL2, SH3GL3, SH3GLB1, SH3GLB2, SH3KBP1, SH3PXD2A, SH3PXD2B, SH3RF1, SH3RF3, SH3TC1, SH3TC2, SH3YL1, SHANK3, SHARPIN, SHB, SHBG, SHC1, SHC2, SHCBP1, SHF, SHFL, SHISA2, SHISA4, SHISA5,
SHISA8, SHKBP1, SHLD1, SHLD2, SHMT1, SHMT2, SHOC2, SHOX2, SHPK, SHPRH, SHQ1, SHROOM1, SHROOM2, SHROOM4, SHTN1, SIAE, SIAH1, SIAH2, SIDT2, SIGLEC6, SIGMAR1, SIK1, SIK2, SIK3, SIKE1,
SIL1, SIM2, SIMC1, SIN3A, SIN3B, SINHCAF, SIPA1, SIPA1L1, SIPA1L3, SIRAL1, SIRAL2, SIRPA, SIRT1, SIRT2, SIRT3, SIRT4, SIRT5, SIRT6, SIRT7, SIVA1, SIX1, SIX2, SIX4, SIX5, SKA1,
SKA2, SKA3, SKAP2, SKI, SKIC2, SKIDA1, SKIL, SKP1, SKP2, SLAIN1, SLAIN2, SLAMF7, SLBP, SLC10A3, SLC10A4, SLC10A7, SLC11A2, SLC12A2, SLC12A4, SLC12A5, SLC12A6, SLC12A7, SLC12A9, SLC13A2, SLC13A3,
SLC14A1, SLC15A4, SLC16A1, SLC16A13, SLC16A14, SLC16A3, SLC16A5, SLC16A6, SLC17A5, SLC17A7, SLC17A9, SLC18A1, SLC18B1, SLC19A1, SLC19A2, SLC1A4, SLC1A5, SLC20A1, SLC20A2, SLC22A15, SLC22A23, SLC22A4, SLC22A5, SLC23A3, SLC25A1,
SLC25A10, SLC25A11, SLC25A12, SLC25A13, SLC25A14, SLC25A15, SLC25A16, SLC25A17, SLC25A19, SLC25A20, SLC25A21, SLC25A22, SLC25A23, SLC25A24, SLC25A25, SLC25A26, SLC25A27, SLC25A28, SLC25A29, SLC25A3, SLC25A30, SLC25A32, SLC25A33, SLC25A34, SLC25A35,
SLC25A36, SLC25A37, SLC25A38, SLC25A39, SLC25A4, SLC25A40, SLC25A42, SLC25A43, SLC25A44, SLC25A45, SLC25A46, SLC25A5, SLC25A5-AS1, SLC25A51, SLC25A53, SLC25A6, SLC26A1, SLC26A11, SLC26A2, SLC26A4, SLC26A6, SLC27A1, SLC27A2, SLC27A3, SLC27A4,
SLC28A2, SLC29A1, SLC29A2, SLC29A3, SLC29A4, SLC2A1, SLC2A11, SLC2A12, SLC2A13, SLC2A3, SLC2A4, SLC2A4RG, SLC2A5, SLC2A6, SLC2A8, SLC30A1, SLC30A10, SLC30A3, SLC30A4, SLC30A5, SLC30A6, SLC30A7, SLC30A9, SLC31A1, SLC31A2,
SLC33A1, SLC33A2, SLC35A1, SLC35A2, SLC35A3, SLC35A4, SLC35A5, SLC35B1, SLC35B2, SLC35B3, SLC35B4, SLC35C1, SLC35D1, SLC35D2, SLC35E1, SLC35E2A, SLC35E2B, SLC35E3, SLC35E4, SLC35F1, SLC35F2, SLC35F5, SLC35F6, SLC35G1, SLC35G2,
SLC35H1, SLC36A1, SLC36A4, SLC37A1, SLC37A3, SLC37A4, SLC38A1, SLC38A10, SLC38A2, SLC38A5, SLC38A6, SLC38A7, SLC38A8, SLC38A9, SLC39A1, SLC39A10, SLC39A11, SLC39A13, SLC39A14, SLC39A3, SLC39A4, SLC39A6, SLC39A7, SLC39A8, SLC39A9,
SLC3A2, SLC40A1, SLC41A1, SLC41A3, SLC43A1, SLC43A2, SLC43A3, SLC44A1, SLC44A2, SLC44A4, SLC45A2, SLC45A3, SLC45A4, SLC46A1, SLC46A3, SLC48A1, SLC49A3, SLC49A4, SLC4A1, SLC4A11, SLC4A1AP, SLC4A2, SLC4A7, SLC4A8, SLC50A1,
SLC52A2, SLC52A3, SLC5A11, SLC5A3, SLC5A5, SLC5A6, SLC60A2, SLC61A1, SLC66A1, SLC66A2, SLC66A3, SLC67A1, SLC67A1-AS, SLC67A2, SLC6A15, SLC6A17, SLC6A19, SLC6A5, SLC6A6, SLC6A8, SLC6A9, SLC71A1, SLC71A2, SLC71A3P, SLC75A1,
SLC7A1, SLC7A11, SLC7A14, SLC7A3, SLC7A5, SLC7A5P1, SLC7A5P2, SLC7A6, SLC7A6OS, SLC8A2, SLC8B1, SLC9A1, SLC9A2, SLC9A3-OT1, SLC9A5, SLC9A6, SLC9A7, SLC9A8, SLC9B1, SLC9B2, SLCO3A1, SLCO4A1, SLCO5A1, SLEAR, SLF1,
SLF2, SLFN12, SLFN13, SLFN5, SLIRP, SLIRP-OT1, SLIT2, SLIT3, SLITRK5, SLK, SLMAP, SLMO2-ATP5E, SLTM, SLU7, SLX1B, SLX4, SLX4IP, SLX9, SMAD1, SMAD2, SMAD3, SMAD4, SMAD5, SMAD5-AS1, SMAD6,
SMAD7, SMAGP, SMAP1, SMAP2, SMARCA1, SMARCA2, SMARCA4, SMARCA5, SMARCAD1, SMARCAL1, SMARCB1, SMARCC1, SMARCC2, SMARCD1, SMARCD2, SMARCD3, SMARCE1, SMC1A, SMC2, SMC3, SMC4, SMC5, SMC6, SMCHD1, SMCO4,
SMCR8, SMDT1, SMG1, SMG5, SMG6, SMG7, SMG7-AS1, SMG8, SMG9, SMIM10, SMIM10L2A, SMIM10L2B, SMIM11, SMIM12, SMIM13, SMIM14, SMIM15, SMIM19, SMIM20, SMIM26, SMIM29, SMIM3, SMIM5, SMIM7, SMIM8,
SMIM9, SMN1, SMNDC1, SMO, SMOC1, SMOX, SMPD1, SMPD2, SMPD3, SMPD4, SMPD5, SMPDL3A, SMS, SMTN, SMTNL2, SMU1, SMUG1, SMURF1, SMURF2, SMYD2, SMYD3, SMYD4, SMYD5, SNAI1, SNAI3,
SNAP23, SNAP25, SNAP29, SNAP47, SNAP91, SNAPC1, SNAPC2, SNAPC3, SNAPC4, SNAPC5, SNAPIN, SNAR-G2, SNCG, SND1, SNED1, SNF8, SNHG1, SNHG10, SNHG11, SNHG12, SNHG15, SNHG20, SNHG28, SNHG29, SNHG3,
SNHG32, SNHG4, SNHG5, SNHG6, SNHG7, SNHG8, SNHG9, SNIP1, SNN, SNORA10, SNORA11B, SNORA13, SNORA14A, SNORA14B, SNORA16A, SNORA17A, SNORA17B, SNORA21, SNORA24, SNORA26, SNORA33, SNORA3A, SNORA41, SNORA44, SNORA48,
SNORA50C, SNORA52, SNORA56, SNORA57, SNORA6, SNORA61, SNORA62, SNORA64, SNORA65, SNORA67, SNORA68, SNORA70, SNORA71D, SNORA71E, SNORA78, SNORA7A, SNORA7B, SNORA80B, SNORA84, SNORA9, SNORD100, SNORD101, SNORD104, SNORD105, SNORD110,
SNORD12, SNORD124, SNORD12B, SNORD12C, SNORD15A, SNORD16, SNORD18A, SNORD1C, SNORD2, SNORD22, SNORD24, SNORD25, SNORD26, SNORD27, SNORD28, SNORD29, SNORD30, SNORD31, SNORD32A, SNORD33, SNORD34, SNORD35A, SNORD35B, SNORD36A, SNORD36B,
SNORD36C, SNORD38A, SNORD42B, SNORD43, SNORD44, SNORD45A, SNORD45B, SNORD45C, SNORD46, SNORD48, SNORD49A, SNORD49B, SNORD4A, SNORD50A, SNORD50B, SNORD52, SNORD54, SNORD55, SNORD58A, SNORD58B, SNORD58C, SNORD59A, SNORD60, SNORD61, SNORD65,
SNORD68, SNORD72, SNORD73A, SNORD73B, SNORD74, SNORD75, SNORD76, SNORD77, SNORD83B, SNORD87, SNORD93, SNORD95, SNORD96A, SNORD99, SNPH, SNRK, SNRNP200, SNRNP25, SNRNP27, SNRNP35, SNRNP40, SNRNP48, SNRNP70, SNRPA, SNRPA1,
SNRPB, SNRPB2, SNRPC, SNRPD1, SNRPD2, SNRPD3, SNRPE, SNRPF, SNRPG, SNTA1, SNTB2, SNU13, SNUPN, SNW1, SNX1, SNX10, SNX11, SNX12, SNX13, SNX14, SNX15, SNX16, SNX17, SNX18, SNX19,
SNX2, SNX21, SNX22, SNX24, SNX25, SNX27, SNX29, SNX3, SNX30, SNX32, SNX33, SNX4, SNX5, SNX6, SNX7, SNX8, SNX9, SOAT1, SOAT2, SOCS1, SOCS2, SOCS3, SOCS4, SOCS5, SOCS6,
SOCS7, SOD1, SOD2, SOHLH2, SON, SORBS1, SORCS2, SORD, SORL1, SORT1, SOS1, SOS2, SOST, SOSTDC1, SOWAHB, SOWAHC, SOX1, SOX11, SOX12, SOX13, SOX15, SOX18, SOX2, SOX21, SP1,
SP100, SP110, SP140, SP140L, SP2, SP3, SP4, SP5, SP8, SP9, SPA17, SPACA5, SPACA9, SPACDR, SPAG1, SPAG16, SPAG17, SPAG4, SPAG5, SPAG5-AS1, SPAG7, SPAG8, SPAG9, SPART, SPART-AS1,
SPAST, SPATA1, SPATA13, SPATA17, SPATA2, SPATA20, SPATA24, SPATA2L, SPATA33, SPATA4, SPATA6, SPATA7, SPATC1L, SPATS1, SPATS2, SPATS2L, SPC24, SPC25, SPCS1, SPCS2, SPCS3, SPDL1, SPDYA, SPDYC, SPECC1,
SPECC1L, SPEF1, SPEF2, SPEG, SPEN, SPEN-AS1, SPG11, SPG21, SPG7, SPHK1, SPHK2, SPI1, SPIB, SPICE1, SPIDR, SPIN1, SPIN2B, SPIN3, SPIN4, SPINDOC, SPINT1, SPINT2, SPIRE1, SPIRE2, SPMIP3,
SPMIP4, SPN, SPNS1, SPNS2, SPO11, SPOCD1, SPOCK1, SPOCK2, SPOP, SPOPL, SPOUT1, SPPL2A, SPPL2B, SPPL3, SPR, SPRED1, SPRED2, SPRED3, SPRING1, SPRTN, SPRY1, SPRY2, SPRY4, SPRYD3, SPRYD4,
SPRYD7, SPSB1, SPSB2, SPSB3, SPTAN1, SPTB, SPTBN4, SPTLC1, SPTLC2, SPTSSA, SPTY2D1, SQLE, SQSTM1, SRA1, SRBD1, SRCAP, SRCIN1, SRD5A1, SRD5A3, SREBF1, SREBF2, SREK1, SREK1IP1, SRF, SRFBP1,
SRGAP1, SRGAP2, SRGAP2B, SRGN, SRM, SRP14, SRP19, SRP54, SRP68, SRP72, SRP9, SRPK1, SRPK2, SRPRA, SRPRB, SRR, SRRD, SRRM1, SRRM2, SRRM3, SRRM4, SRRT, SRSF1, SRSF10, SRSF11,
SRSF2, SRSF3, SRSF4, SRSF5, SRSF6, SRSF7, SRSF8, SRSF9, STEEP1, STMP1, STN1, STUM, SVBP, TAFA3, TAMALIN, TASOR, TASOR2, TEDC1, TEDC2, TENT2, TENT4A, TENT4B, TENT5A, TENT5B, TENT5C,
TEPSIN, TESMIN, THAP12, TIMCC, TIMM29, TLCD3A, TLE5, TLNRD1, TMEM121B, TMEM131L, TMEM250, TMEM266, TMEM267, TMEM268, TMEM272, TMEM273, TMEM277P, TMEM94, TMT1A, TMT1B, TNFRSF10A-DT, TOGARAM1, TOP6BL, TRAPPC14, TRIR,
TRMO, TSLIG2, TSLIG3A, TSLIG3B, TSLIG3C, TSPOAP1, TWNK, UQCC4, UQCC5, UQCC6, USF3, UTP25, UTP4, VCF1, VCF2, VIRMA, VMA22, VPS26C, VPS35L, VPS50, VSIR, VXN, WASHC2A, WASHC2C, WASHC3,
WASHC4, WASHC5, WDCP, WDR97, WHRN, XTBD1, YJU2, YJU2B, YWHAH-AS1, ZBED11, ZBED8L, ZFTA, ZFTRAF1, ZNF22-AS1, ZNF473CR, ZNF875, ZNG1A, ZNG1B, ZNG1C, ZNG1E, ZSWIM9
